moz/morf histone acetyltransferase complex
Homo sapiens, Harmonizome dataset COMPARTMENTS Curated Protein Localization Evidence Scores

A histone acetyltransferase complex that has histone H3 acetyltransferase and coactivator activities. Subunits of the human complex include MYST3/MOZ, MYST4/MORF, ING5, EAF6 and one of BRPF1, BRD1/BRPF2 and BRPF3. (Gene Ontology, GO_0070776)

Set type: cellular component
Association: protein-cellular component associations by integrating evidence from manual literature curation
Measurement: association by literature curation

Genes (8):
- ASXL2 (ASXL transcriptional regulator 2)
- MEAF6 (MYST/Esa1 associated factor 6)
- BRD1 (bromodomain containing 1)
- BRPF3 (bromodomain and PHD finger containing 3)
- BRPF1 (bromodomain and PHD finger containing 1)
- ING5 (inhibitor of growth family member 5)
- KAT6B (lysine acetyltransferase 6B)
- KAT6A (lysine acetyltransferase 6A)
